GRIN1
Homo sapiens, Harmonizome dataset Hub Proteins Protein-Protein Interactions

glutamate receptor, ionotropic, N-methyl D-aspartate 1. The protein encoded by this gene is a critical subunit of N-methyl-D-aspartate receptors, members of the glutamate receptor channel superfamily which are heteromeric protein complexes with multiple subunits arranged to form a ligand-gated ion channel. These subunits play a key role in the plasticity of synapses, which is believed to underlie memory and learning. Cell-specific factors are thought to control expression of different isoforms, possibly contributing to the functional diversity of the subunits. Alternatively spliced transcript variants have been described. [provided by RefSeq, Jul 2008] (NCBI Entrez Gene Database, 2902)

Link: http://www.ncbi.nlm.nih.gov/gene/2902
Set type: hub protein
Association: protein-hub protein associations from aggregated protein-protein interaction data
Measurement: association by data aggregation

Genes (147):
ATP1A3, GRIN2C, DLAT, PRKAR2B, PFKL, PRKAR1B, YWHAG, MT-ND2, RAB5A, RAB11A, RAN, APPL1, GRIK2, NEK6, NSF, PRKAR2A, RAB27A, ATP2B4, MAPK3, FBXO2, PRKACB, PTPN11, GRIN3B, BSN, BAD,
SLMAP, MAPK8IP1, PPP5C, CTNNB1, CAMK2A, GAP43, KLC2, CANX, YWHAE, CAMK2B, MYO5A, DLGAP1, DLG1, PTPN1, PRKAR1A, SPTAN1, HRAS, TP53BP1, RAF1, DUSP4, PPP2CA, IRS1, MAP2K7, SPTBN1, L1CAM,
SYNGR1, ACTB, LRFN2, CIT, MYH11, CTTN, SHANK2, GRB2, RACK1, PAXBP1, PPP1CC, CALM1, HSPA1A, MAP2K3, PLCB4, INA, HOMER1, HNRNPU, YWHAB, FAM171A1, CACNG2, PRKACA, RALA, DNM1, ARC,
PPP2R2A, ITPKA, DLG3, PLA2G4A, PIK3CA, DLG4, GRIN1, RAP2A, MAP2, PLCG1, MAP2K1, PTPN5, DLGAP4, CSE1L, PPP2R1A, TJP1, TUBA4B, PRKCG, PLAT, AKT2, DLG2, EPHB2, ARNT, MAPK1, CALM3,
LRP8, PLCB1, DSG1, NEFL, RPS6KA3, TUBA1A, NOS1, MYO1B, ATP1A1, HSPA1B, PTK2B, DRD1, PPP3CA, SYNGAP1, FLNC, RAC1, KALRN, EPHB4, NF1, SRC, ERBB4, PRKCB, PRKCE, TRAF3, CLTC,
ATG16L1, GRM1, AKAP9, FUS, SP3, GRIN2B, GRM5, NANOS1, PDPK1, STX1A, MYH9, GRIN3A, MAP2K2, CDH2, GRIN2A, MYH10, FGD4, MAPK10, GRIN2D, GSK3B, RAB3A, ACTN2
